Gene set: Adult Anaplastic Oligodendroglioma
Species: Homo sapiens
Database: Harmonizome dataset DisGeNET Gene-Disease Associations
Link: https://www.disgenet.org/browser/0/1/0/C0280790
Set type: disease
Association: gene-disease associations curated from genetic association studies
Measurement: genetic association by data aggregation from genome-wide association and other genetic association studies

Genes (29):
- CASP3 (caspase 3)
- SST (somatostatin)
- PDGFRA (platelet derived growth factor receptor alpha)
- NOS2 (nitric oxide synthase 2)
- PTEN (phosphatase and tensin homolog)
- PDGFB (platelet derived growth factor subunit B)
- EGFR (epidermal growth factor receptor)
- IDH2 (isocitrate dehydrogenase (NADP(+)) 2)
- KIT (KIT proto-oncogene, receptor tyrosine kinase)
- APTX (aprataxin)
- BCL2 (BCL2 apoptosis regulator)
- IDH1 (isocitrate dehydrogenase (NADP(+)) 1)
- MDM4 (MDM4 regulator of p53)
- NOS1 (nitric oxide synthase 1)
- MSH6 (mutS homolog 6)
- TP53 (tumor protein p53)
- MSH2 (mutS homolog 2)
- IGFBP2 (insulin like growth factor binding protein 2)
- MCM6 (minichromosome maintenance complex component 6)
- CHPT1 (choline phosphotransferase 1)
- STMN1 (stathmin 1)
- CCNO (cyclin O)
- COX8A (cytochrome c oxidase subunit 8A)
- DHDDS (dehydrodolichyl diphosphate synthase subunit)
- CDKN2A (cyclin dependent kinase inhibitor 2A)
- GFAP (glial fibrillary acidic protein)
- POLA1 (DNA polymerase alpha 1, catalytic subunit)
- MGMT (O-6-methylguanine-DNA methyltransferase)
- TCF12 (transcription factor 12)
